Organism: Rattus norvegicus
Source: SMPDB, Enrichment Map gene sets
Note: members projected from human orthologs

Genes (8):
- Adcy10 (adenylate cyclase 10)
- Gnb1 (G protein subunit beta 1)
- Gngt1 (G protein subunit gamma transducin 1)
- Prkaca (protein kinase cAMP-activated catalytic subunit alpha)
- Prkacb (protein kinase cAMP-activated catalytic subunit beta)
- Prkar1b (protein kinase cAMP-dependent type I regulatory subunit beta)
- Prkar2a (protein kinase cAMP-dependent type II regulatory subunit alpha)
- Prkar2b (protein kinase cAMP-dependent type II regulatory subunit beta)

Pathway: Activation of cAMP-dependent protein kinase, PKA
Identifier: SMP0063764
